Organism: Homo sapiens
Source: DisGeNET, all sources
Class: Disease or Syndrome

Score 0.3 or more (1):
RAD21

Score 0.1 to 0.3 (1):
UTP23

Score below 0.1, mostly text-mined (4):
- BCL9 (BCL9 transcription coactivator)
- EXT1 (exostosin glycosyltransferase 1)
- TRPS1 (transcriptional repressor GATA binding 1)
- LGSN (lengsin, lens protein with glutamine synthetase domain)

Disease: CORNELIA DE LANGE SYNDROME 4
UMLS: C3553517
